Compound: mivacurium
Species: Homo sapiens
Database: DrugCentral

Targets (4):
- CHRNA1 (cholinergic receptor nicotinic alpha 1 subunit): antagonist; mechanism of action; ion channel
- CHRNA2 (cholinergic receptor nicotinic alpha 2 subunit): ion channel
- CHRNB1 (cholinergic receptor nicotinic beta 1 subunit): antagonist; mechanism of action; ion channel
- CHRND (cholinergic receptor nicotinic delta subunit): antagonist; mechanism of action; ion channel
